keratinocyte development (GO:0003334)
Mus musculus, miEAA, GO Annotations indirect mature

microRNAs (41):
mmu-miR-466k mmu-miR-342-3p mmu-miR-181a-5p mmu-miR-3093-5p mmu-miR-17-5p mmu-miR-3470b mmu-miR-3082-5p mmu-miR-200a-3p mmu-miR-7b-5p mmu-miR-15b-5p mmu-miR-466i-5p mmu-miR-3102-3p mmu-miR-195a-5p mmu-miR-149-5p mmu-miR-141-3p mmu-miR-3071-5p mmu-miR-129-1-3p mmu-miR-9-5p mmu-miR-129-2-3p mmu-miR-743a-3p mmu-miR-320-3p mmu-miR-15a-5p mmu-miR-374b-5p mmu-miR-377-3p mmu-miR-497a-5p
mmu-miR-362-3p mmu-miR-129-5p mmu-miR-743b-3p mmu-miR-466l-5p mmu-miR-3064-3p mmu-miR-466q mmu-miR-466d-5p mmu-miR-615-3p mmu-miR-24-3p mmu-miR-425-5p mmu-miR-322-5p mmu-miR-124-3p mmu-miR-16-5p mmu-miR-1907 mmu-miR-194-5p mmu-miR-329-3p
